Organism: Homo sapiens
Source: CellMarker 2.0
Tissue: Ovary
Condition: Ovarian Cancer

Marker genes (1):
- FUT4 (fucosyltransferase 4): reported as CD15; experiment (PMID 32193378)

Cell type: Neutrophil, Ovary, Ovarian Cancer
Cell Ontology: CL:0000775
Papers: Immunogenomic profiling determines responses to combined PARP and PD-1 inhibition in ovarian cancer. Nature communications 2020 (PMID 32193378)
